Relations of Homo sapiens SLC6A16 in MSigDB transcription factor motif sets, through Pathway Commons

SLC6A16 has its expression controlled by MAZ.